Gene list: HP_NASAL_CONGESTION
Species: Homo sapiens
Database: MSigDB 2026.2.Hs, Human Phenotype Ontology
Description: Nasal congestion. Reduced ability to pass air through the nasal cavity often leading to mouth breathing. [https://orcid.org/0000-0002-0736-9199]
Exact source: HP:0001742

Members (65):
NEK10 FGFR1 ANKH DNAAF2 DNAH11 DNAJB13 DNAI1 DDC DAW1 MCIDAS CFAP298 STK36 GJA1 DNAAF5 RPGR DNAH9 CFAP221 NME8 DNAAF4 ODAD2 PIK3CG GNAS OFD1 SPAG1 NME5
DNAAF1 DNAI2 RSPH1 RSPH4A RSPH3 SPEF2 ARSL ARL2BP FOXJ1 RSPH9 DNAAF19 DNAH1 CFAP300 TTC12 LRRC56 GAS2L2 CCDC40 HYDIN CPT2 CFAP74 CLXN DNAH5 DNAAF11 DBH ODAD3
BRWD1 DNAAF3 ODAD1 DNAL1 IKZF2 CCNO DRC1 CCDC39 CARMIL2 ODAD4 DRC2 DNAH7 ZMYND10 DNAAF6 DRC4
